Organism: Homo sapiens
Source: LncTarD

Positively regulated targets (2):
- PCAT18 (prostate cancer associated transcript 18): Prostate cancer, cell proliferation(+);cell invasion(-); PMID 24519926
- PCGEM1 (PCGEM1 prostate-specific transcript): Prostate cancer, cancer progression(+); PMID 25744782

Negatively regulated targets (3):
- DRAIC (downregulated RNA in cancer, inhibitor of cell invasion and migration): Prostate cancer, transcriptional regulation, cell migration(-);cell invasion(-); PMID 25700553
- PCAT29 (prostate cancer associated transcript 29): Prostate cancer, transcriptional regulation, cell migration(-);cell invasion(-); PMID 25700553
- TMPO-AS1 (TMPO antisense RNA 1): Prostate cancer, transcriptional regulation, prognosis;cancer progression(+); PMID 30105831

Regulator (lncRNA or gene): AR (androgen receptor)
